NONMMUG044356
Mus musculus, miEAA, NPInter mature

microRNAs (92):
- mmu-miR-296-5p
- mmu-miR-377-3p
- mmu-miR-6370
- mmu-miR-136-5p
- mmu-miR-137-3p
- mmu-miR-539-3p
- mmu-miR-7220-3p
- mmu-miR-490-3p
- mmu-miR-342-3p
- mmu-miR-216b-5p
- mmu-miR-6341
- mmu-miR-218-5p
- mmu-miR-3085-3p
- mmu-miR-149-5p
- mmu-miR-92a-3p
- mmu-miR-181b-5p
- mmu-miR-429-3p
- mmu-miR-30c-5p
- mmu-miR-133b-3p
- mmu-miR-200c-3p
- mmu-miR-301b-3p
- mmu-miR-6386
- mmu-miR-802-5p
- mmu-miR-199b-5p
- mmu-miR-497a-5p
- mmu-miR-330-5p
- mmu-miR-6342
- mmu-miR-532-5p
- mmu-miR-369-3p
- mmu-miR-495-3p
- mmu-miR-139-5p
- mmu-miR-344e-3p
- mmu-miR-320-3p
- mmu-miR-323-3p
- mmu-miR-7002-3p
- mmu-miR-28a-5p
- mmu-miR-32-5p
- mmu-miR-142a-3p
- mmu-miR-6410
- mmu-miR-1249-3p
- mmu-miR-92b-3p
- mmu-miR-1928
- mmu-miR-194-5p
- mmu-miR-6413
- mmu-miR-6369
- mmu-miR-3064-5p
- mmu-miR-146b-5p
- mmu-miR-433-3p
- mmu-miR-19a-3p
- mmu-miR-6240
- mmu-miR-186-5p
- mmu-miR-199a-5p
- mmu-miR-144-3p
- mmu-miR-293-5p
- mmu-miR-154-5p
- mmu-miR-99b-5p
- mmu-miR-1192
- mmu-miR-670-3p
- mmu-miR-146a-5p
- mmu-miR-500-3p
- mmu-miR-1193-3p
- mmu-miR-155-5p
- mmu-miR-30b-5p
- mmu-miR-6901-5p
- mmu-miR-5124b
- mmu-miR-182-5p
- mmu-miR-290a-5p
- mmu-miR-19b-3p
- mmu-miR-499-5p
- mmu-miR-338-3p
- mmu-miR-410-3p
- mmu-miR-301a-3p
- mmu-miR-344d-3p
- mmu-miR-216a-5p
- mmu-miR-1298-5p
- mmu-miR-362-5p
- mmu-miR-326-3p
- mmu-miR-7061-3p
- mmu-miR-325-3p
- mmu-miR-188-5p
- mmu-miR-5127
- mmu-miR-6339
- mmu-miR-384-3p
- mmu-miR-876-5p
- mmu-miR-374c-5p
- mmu-miR-6361
- mmu-miR-25-3p
- mmu-miR-24-3p
- mmu-miR-376b-3p
- mmu-miR-205-5p
- mmu-miR-129-2-3p
- mmu-miR-493-3p
